Monoamine uptake (MA uptake)
Therapeutic Target Database, literature-reported target

Synonyms: Monoamine(MA) uptake

Drugs by highest clinical status
Investigative: Norzimelidine (inhibitor); Desmethylclomipramine (inhibitor)
